# ROS1 (ROS proto-oncogene 1, receptor tyrosine kinase)

Organism: Homo sapiens
Source: KEA3, STRING library
Content: functional partners from STRING

Associated proteins (1105):
ZFYVE1, FKBP1A, DSTN, CYTIP, ETNK1, SFTPC, WNT1, SIM2, RGS8, ETV4, RGS20, GAPDH, SDC4, ARID1B, NRG1, DOK2, RASD2, RAB4B, BIRC2, RRAS2, SHC3, SLCO1B1, AXL, PARD3, PDCD1LG2,
E2F3, PPP6C, RAP2B, UBE2E1, CLIC2, RAC2, TRAP1, BIRC6, TYRO3, RHOF, LMX1B, CAT, GIPC3, ERBB4, NME8, MDK, UBE2D4, PPP1CC, EML1, CNKSR3, EZR, MAPK6, FRS2, LNX2, UBE2K,
RND1, ARL6, CEP85L, DNMT1, RGS18, TAS1R1, IGHV4-38-2, INPP5K, PDPK1, FGFR3, IKBKG, EYA4, SYNJ2BP, IL3, MBD4, RBM10, ARL11, MAP2K5, ERBB2, MAPK1, PTPRJ, MAP2K2, DERL2, FZD3, SLC11A1,
RND2, EPHB4, DDB2, PTPN14, PBRM1, LMTK3, RASGRP1, GDF9, GAB1, NR2F1, RAPGEF1, PAX8, SHC2, KDM6B, GADD45A, MC4R, PTPRO, PCLO, UBE2E3, UBE2N, PHLPP2, CENPE, DUSP6, RRAS, BRCA2,
PPP3CA, DCBLD1, RHOBTB3, RALGPS2, PIM1, DOK4, CHRND, MPI, GRM3, RABGEF1, MYC, NECTIN4, ALK, CCNE1, GDF6, MAP3K5, RICTOR, PTPRN, FLT4, FKBP2, RGS19, PTPN3, PLCG1, SMAD4, MAPK11,
PTPRA, SLC2A9, ERBB3, HMCN2, EWSR1, IGF1R, RHOT2, GRID2IP, ASB5, TCF7L1, PLAG1, NOTCH1, MYO5A, SPOP, PLCZ1, PCDHA13, GPN2, TFG, CLIC5, COPZ1, NTRK3, MAS1, DUSP7, FRAT1, HTR3B,
RELCH, MYL6B, ARL3, STRN, TRIM33, DVL3, RAP1A, RASGEF1B, PRKAR1A, OR2Z1, GDF5, ADGRL1, SMARCA4, APC, DDX43, SSH1, UCN, EGF, CHRNA10, CDC34, STAT1, SIAH2, ARF6, NUDT1, GTF3C2,
YWHAG, KIF13B, LONRF2, PTPRD, ENO2, PAK4, PAK5, ITPKB, ATXN2, RGS21, SMARCB1, CHRNA6, RHOA, GRB7, SEC31A, PTPN23, FKBP11, YWHAH, PTPN20, SHANK2, TET2, YES1, GCC2, PLCL1, RASA3,
GPT, FKBP14, CBLB, FLT1, JUNB, LEFTY2, FZD5, DLG4, PDZD7, G3BP1, DOK6, CLIC6, KRAS, ACVR1, HES2, GDF2, CRKL, CLIC1, TMED10, HSP90B1, RGS10, ESR1, RAB4A, TRAF3, CD74,
ZNF627, SMUG1, PPM1L, PTPRM, BMP10, RGS14, SLC34A2, PLCH2, RANBP2, PTPN1, BUB1B-PAK6, FMN1, PTPRU, STAT5B, NFYA, KPNA3, IGHV3-15, PPM1K, LCN8, PIM2, PASK, SLC45A3, MTOR, NHERF4, TRIB2,
RAB11A, RASA4, UBE2D2, CASP3, BMP6, OS9, REM2, BMP5, MRAS, PTPN21, MET, LEFTY1, EYS, KPNA7, RAB11B, PIK3C2A, RAB42, FN1, INSRR, LEP, DERL1, PLCD1, DOCK4, SOX2, GDF1,
GCA, SETD2, GRM7, PTPN12, ANKS6, SPRY2, PPP3CC, KIF13A, GOPC, VEPH1, MITF, JAK3, RET, PLCB3, RGS4, RPS6KA6, PPP4C, ARL16, HSD3B7, KLC1, USP32, MUC1, WAS, PTPRG, UBE2E2,
MYL4, PLCB4, KIF5B, FRAT2, PGR, VSX2, PLCH1, DOK1, RGS5, PPP2CA, FBXW7, NHERF1, GRAP, EFNB1, STYK1, EVX1, GRM8, APEX2, RASL10B, HGF, SHC4, PIK3CA, CAMKK1, HSPG2, ALG1L2,
GDF11, RALGPS1, GRM2, KMT2D, SOX10, CSNK2B, CLIP1, MAP3K15, RGS1, RASL11B, ARL4C, PKLR, PALLD, NFKB2, TACC3, NCAM1, DOCK3, HTR3D, CYREN, UGP2, UBE2S, HES1, AGO4, AXIN2, TAMALIN,
TRIB1, NAPSA, RABL2B, ZPR1, GRIP2, NOTCH2, ALG2, SIM1, GRB2, BIRC3, LRRTM4, ARL5A, RAI14, CEP89, EP300, CBLC, RAP1B, RAD51D, IPCEF1, PDZD2, TEKT2, OAZ1, UBE2R2, RASGRP3, BTK,
ERLEC1, NUTM1, NOX4, CLIC4, PRKAA1, PPP1CA, WHRN, CASP7, FAS, PAK2, RRM1, ASB11, RALB, UBE2I, NUMBL, FZD10, TSSK1B, IL16, EVPL, RGS2, NEK2, RAC3, PTK7, CUL3, CTLA4,
ALG1L1P, BAD, MYL3, RASL10A, NIM1K, PTPRR, LRIG3, GYS2, AXIN1, MSTN, PIK3C2B, NR2F2, PTPRB, GAB4, RPL10, RORA, GRAP2, CHRNB1, ANKHD1, ARL1, JAK1, RPS6KA3, TBKBP1, PRKAB1, XRCC3,
RAB12, PPM1F, RGS12, TSSK3, DIRAS2, CCDC30, FKBP10, CHRNG, RASL12, SOS1, DNAH8, JAK2, LANCL2, PDZK1, ECT2L, ZNF217, BMP7, PLCD4, CDK12, TAS2R10, PPM1B, NTRK1, NBL1, CDC37L1, NF1,
CASK, LRRK2, APC2, WASL, UBE2D1, KITLG, HTR3A, MRPL55, PTPRE, TAS2R50, ABCB1, MAGI3, RASGRF1, PAG1, BPTF, MST1R, ALKAL1, REV1, PIK3CG, SASH1, NPC2, FKBP8, FAM174C, IRS2, RNF43,
ARF5, CHRNE, YWHAQ, GLI1, SAMD5, PIGA, RAF1, YWHAE, ARF4, RPS6KB1, HSP90AA1, NGF, RHOBTB1, MAPK7, PLCE1, PDGFRA, SIAH1, IDH2, MAP2K1, GRAPL, RAB25, ALLC, RGS17, TSSK2, U2AF1L4,
EFNA2, DOCK1, LRP1B, TAB1, GNAS, DNAJC10, KIAA1614, ROBO4, NOX1, FKBP1C, UAP1L1, CLTC, CLIC3, RHOD, AGMAT, CDKN2C, RHEB, DVL1, TSSK4, SHANK1, AMH, PLCD3, EFNA3, KPNA5, DIRAS1,
RHOH, GNAQ, CHRNB2, IGLL5, EZH2, MAPK3, ATAD2B, ABI2, KLHL10, UBE2L3, UBE2U, PTPN11, PLPPR5, SEPHS1, GUCA1C, ANKRD17, MYCN, CLIP2, ACACA, PXN, EFNA1, BECN1, ATM, PIK3CB, RIT2,
CDA, PLCB2, ARL4D, OCRL, RASL11A, ACACB, IGHV3-43D, NODAL, ABL1, FKBP5, RRAD, TTF1, MFHAS1, A1BG-AS1, INSR, FGFR4, INPP5J, NTRK2, BRCA1, RASGRP2, PPTC7, CASKIN2, CNKSR2, RHOQ, FCAR,
PPP2R5B, PPP5D1P, RPS6KA2, KMT2B, MSH2, MXRA5, ARF1, KRT7, RUFY2, TNS1, AQP9, PTPN7, RSPO3, PTPRH, SHC1, UNG, DNAJC27, CTNNB1, WEE1, ERAS, G3BP2, RPL10L, ACVR1C, TMEM106B, SCYL3,
PPP2R5C, TET1, CCND1, RHOB, SMAD3, MAK, PNPT1, BMP3, EFNA4, ACTL9, BRD4, TNK1, UBE2O, PRKAA2, LRGUK, MAST1, MAPK12, MYOT, NOX5, PPEF1, RNASE10, PIK3C2G, LNX1, MAP2K7, ITSN2,
STX1B, SH2D1B, APIP, PDGFRB, CREBBP, SIL1, TAF7L, ARL4A, BMP4, BARHL2, RHOU, ETV1, CDKN2A, CDK4, PTPN22, ATP11B, NPC1, PAPLN, PTPRN2, RAD51C, INS, RIT1, MAN2B1, RASGRP4, INPP5D,
CFTR, PROS1, ETV5, PCSK9, UBE2G1, EGFR, NTF3, PDP1, RHEBL1, RERG, WEE2, WT1, MAP3K6, FRK, STK11, MLH1, TGFB2, SYNRG, TRIM24, SRC, CHKA, TRIM23, BMP8B, SNAI2, PTPN4,
STAT3, CASR, INHA, FYN, NUMB, UBE2L6, PTPRF, TAS1R2, HSP90AB1, PRKDC, PDE4DIP, SLC11A2, PPM1D, PLEKHG5, UBE2D3, PLCL2, LIMA1, POLR3B, FKBP4, PPM1E, PTPN18, CLK2, FKBP15, DIRAS3, GDF10,
RGS6, VPS35, DCTN1, FKBP7, CDKN2B, AZI2, ARID1A, PAK3, CDH22, NCOA4, RASSF1, PTPRQ, CHRNA4, IGHV3-11, PTCH1, MELK, KIT, PLEKHG4B, JUND, CDH2, UBE2J1, PPP3CB, PRKAB2, EYA1, GOLGA5,
SMAD1, VAV2, ARL5C, SLIT1, SH2D1A, RALA, POMC, ANGPTL4, FRS3, NTF4, SMAD2, KDM6A, YWHAZ, PP2D1, ECSCR, RAD51, ESPN, TAF7, FMNL1, RAB2A, ALG11, BMP8A, ATIC, ARF3, PLCG2,
RASAL1, EFNB3, KRT5, TNK2, CHRNA9, AKT1, DOK5, CHRNA5, TERT, PTN, FGFR2, IGF2, PDZD11, KMT2C, LMNA, PLPPR2, TESK1, VAV3, CSF1R, WDR64, KPNA4, KDR, DDR2, TTN, VPREB1,
GRM1, LMTK2, ESRRB, IGF1, U2AF1, SOS2, E4F1, PPEF2, EGFLAM, GTF2A2, TMED2, DLG5, PDP2, RAB39A, GEM, MAPK14, PTPRZ1, SYNE1, EFNB2, USH1C, FAM133B, RHOC, FKBP1B, C8B, PLCB1,
PPFIBP1, PTK2, CHRNA3, TP53RK, PPP2R5A, HIPK4, DNMT3A, RAP2C, PPP2R5D, SEC61B, MAPK13, SKP1, HELZ2, TPM4, INS-IGF2, TPD52L1, EFNA5, ARL5B, RASA2, FOXI1, WDCP, ACVR1B, INPPL1, PTPRC, BCL2L11,
MAPK15, FLT3, SAMSN1, STAT5A, ERC1, PAX3, FGF19, HRAS, AFAP1, GOLPH3, PIM3, VAPA, STK40, BAP1, BCS1L, PARD6B, LRIT3, RGS7, BICC1, PATJ, BMP2, UBE2B, FZD9, ETNK2, RHOJ,
PKM, RAP2A, UBE2W, GNA11, CHRNA2, REM1, TADA2B, CEACAM5, TP53, FAF1, CCDC6, ARL15, DVL2, UBE2Z, DAB1, BDNF, RGS9, BTG3, ARL8B, PIDD1, FHIT, CHKB, SSH3, NKX2-1, CIB4,
IRS1, TAS1R3, DUSP12, NRAS, UBE2C, VPS16, RAD51B, INHBA, TRIM4, ERVK-10, ARL14, ARL10, RGS13, PTPN9, MIB2, KCNIP4, CLIP4, EPCAM, ARID2, GRM5, SMAD9, SASH3, GRM4, PWWP2A, GRM6,
FGFR1, VAV1, PTPRT, KDELR2, PTEN, ARL8A, SLC6A1, MPRIP, PTPRS, BARHL1, CBL, DOK7, UAP1, CNKSR1, STX6, PTPN6, HGS, CRLF1, ITPKC, HACE1, C6orf163, TWIST1, DERL3, TGFB3, CHRNB3,
PAK1, CDC37, ATOH1, MYCBP2, TRIB3, TRAF7, RHBDL3, GDF7, HUNK, SYNJ2, CDC42, TDG, HTR3E, GZMM, RASA4B, GPRC6A, NFYB, PARD3B, SEPHS2, PPM1N, SSH2, PIK3R1, NTPCR, PPP1CB, CFL2,
PTPRK, SYNJ1, MDM2, ARL17A, FRMPD2, RERGL, RXFP1, ARL17B, SOCS5, NPC1L1, PDCD1, NHERF2, FZD8, CHEK1, UBE2T, TGFB1, RGS16, PTPN13, TP63, VEGFA, MYCT1, OR13G1, PPM1G, MIB1, CHRNB4,
RGS11, RBPJ, PPP2CB, ALG1, CD4, MAPK4, TYMS, MBTPS1, ARL9, LMO4, WIPF3, ARAF, TPM3, RAB14, RASGRF2, ATP8A2, GDF15, CDKN2D, DMC1, CRK, TESK2, HSPBP1, ABI3, RHOG, CERS1,
PPP5C, GAK, RHOBTB2, TMPRSS2, FKBP3, ITSN1, TPM1, SLC25A16, DUSP9, GYS1, TGFBR1, SLIT3, LRIT1, MYPN, BMPR1A, NPM1, COIL, UBE2A, RABL2A, LIN28B, CDK6, CFL1, IDH1, RAC1, PARD6G,
INPP5B, INHBB, ZACN, IRS4, YWHAB, HTR3C, KIF16B, GRIP1, MPDZ, ASXL1, RAB2B, DAB2, ILKAP, INPP5E, MYSM1, SGK3, GRID2, BRAF, GDF3, BMPR1B, FKBP6, SMAD5, PPM1A, CUX1, VAPB,
DOCK2, NFE2L2, TSC2, ERCC1, CDH1, JUN, KLF2, SNTA1, ZFYVE19, IGDCC3, ABI1, DOCK5, INHBC, GAMT, MRPL16, PLBD1, H3-7, PAX7, TSSK6, RND3, RESP18, RPS6KA1, APOBEC1, SFN, INHBE,
RHOT1, RASD1, EML4, ARL13B, FKBP9, YAP1, CHRNA1, KEAP1, ETV6, RGS3, RHOV, RAB39B, CD274, SLC22A16, PARD6A, PTPN2, PPP2R5E, NMRK1, TADA2A, POLI, SLIT2, AGRN, DOK3, CPLANE2, ZNF622,
BMP15, ZCCHC8, FBXO45, PTPN5, ATXN2L
